Organism: Mus musculus
Source: Gene Ontology annotations
Aspect: molecular function
Evidence codes: ISO sequence orthology

Genes annotated directly (1):
- Hrh1: enables, ISO

GO term: histamine binding
Binding to histamine, a physiologically active amine, found in plant and animal tissue and released from mast cells as part of an allergic reaction in humans.
Identifier: GO:0051381
Parent terms: is a cation binding; is a heterocyclic compound binding
